Organism: Mus musculus
Source: Gene Ontology annotations
Aspect: biological process
Evidence codes: IGI genetic interaction; IMP mutant phenotype

Genes annotated directly (3):
- Il15 (interleukin 15): acts upstream of or within, IMP PMID:10704459
- Btnl6 (butyrophilin-like 6): involved in, IGI with Btnl1 PMID:27641500
- Btnl1 (butyrophilin-like 1): involved in, IGI with Btnl6 PMID:27641500; IMP PMID:27641500

GO term: extrathymic T cell selection
The process of T cell selection that occurs in extrathymic locations, often resulting T cells of distinct specificities from those selected in the thymus.
Identifier: GO:0045062
Synonyms: extrathymic T lymphocyte selection; extrathymic T-cell selection; extrathymic T-lymphocyte selection
Parent terms: is a T cell selection; part of extrathymic T cell differentiation
